Structure: dorsal prostatic interstitium
Species: Mus musculus
Database: Alliance of Genome Resources curated wild-type expression
Identifier: EMAPA:29816
Parent terms: part of dorsal prostate gland
Child terms with annotated genes: smooth muscle of dorsal prostate (3); rest of interstitium of dorsal prostate (8)
Aspect: anatomical structure

Genes expressed here (9):
- Axin2 (axin 2): (TS28, RNA in situ)
- Wnt9a (WNT family member 9A): (TS28, RNA in situ)
- Srd5a2 (steroid 5 alpha-reductase 2): (TS28, RNA in situ)
- Dnmt1 (DNA methyltransferase 1): (TS28, RNA in situ)
- Wnt2b (wingless-type MMTV integration siteWNT): (TS28, RNA in situ)
- Rspo3 (R-spondin 3): (TS28, RNA in situ)
- Wnt5a (WNT family member 5A): (TS28, RNA in situ)
- Kdm1a (lysine (K)-specific demethylase 1A): (TS28, RNA in situ)
- Wnt5b (WNT family member 5B): (TS28, RNA in situ)

Further genes annotated to more specific terms (2):
- Acta2 (actin alpha 2, smooth muscle, aorta)
- Lef1 (lymphoid enhancer binding factor 1)
